pronephros development
Danio rerio, FishEnrichr library Phenotype GeneRIF Predicted zscore

Set type: genes predicted for the term from their co-expression with genes already linked to it

Genes (70):
slc25a25a, myh9a, gas2l3, ryk, pak4, mid1ip1l, tjp3, ca15b, plk1, axin1, dock1, creb3l2, jmjd6, ajuba, flii, rarab, hmmr, kif11, cdk2, ahctf1, ascl1a, aurka, irag2, ctnna1, dtl,
prmt6, uhrf1, tnpo2a, rrm2, dlx5a, rbpja, cyp11a1.1, st14a, ncaph, akt2, itpr3, ncapd2, caprin2, plxnb2a.1, bmi1a, sass6, aurkb, cnp, bmb, mkks, aspm, mdka, urb2, mylipa, ambra1b,
hells, ninl, rtn4a, racgap1, six6b, tmprss4a, dnmt1, fgfr1a, top2a, rab8a, csnk1da, lnx2b, yap1, myo1b, sox19b, buc, bmp15, cdh1, nus1, pard6gb
